Organism: Homo sapiens
Source: miEAA, GO Annotations indirect mature

microRNAs (193):
hsa-miR-302e hsa-miR-4726-5p hsa-miR-4735-5p hsa-miR-122-5p hsa-miR-504-3p hsa-miR-6821-3p hsa-miR-519d-3p hsa-miR-7-2-3p hsa-let-7i-5p hsa-miR-302d-3p hsa-miR-125a-5p hsa-miR-548s hsa-miR-520g-3p hsa-miR-204-5p hsa-miR-4426 hsa-miR-3194-5p hsa-miR-20a-5p hsa-miR-4798-5p hsa-miR-6802-3p hsa-miR-6780a-3p hsa-miR-374b-5p hsa-miR-6747-3p hsa-miR-615-3p hsa-miR-29a-5p hsa-miR-6813-3p
hsa-miR-302c-3p hsa-miR-16-5p hsa-miR-520c-3p hsa-miR-202-3p hsa-miR-130a-3p hsa-miR-1224-3p hsa-miR-129-5p hsa-miR-6790-3p hsa-miR-4763-5p hsa-miR-106b-5p hsa-miR-5011-5p hsa-miR-130b-3p hsa-miR-588 hsa-miR-181a-5p hsa-miR-5692c hsa-miR-15a-5p hsa-miR-6744-3p hsa-miR-155-5p hsa-miR-4458 hsa-miR-410-3p hsa-miR-3135b hsa-miR-6778-3p hsa-miR-4677-3p hsa-miR-4768-5p hsa-miR-411-5p
hsa-miR-372-3p hsa-miR-4640-5p hsa-miR-362-3p hsa-miR-8485 hsa-miR-6823-5p hsa-miR-374a-5p hsa-miR-1208 hsa-miR-4500 hsa-miR-4435 hsa-miR-4672 hsa-miR-483-3p hsa-miR-203a-3p hsa-miR-1266-3p hsa-miR-20b-5p hsa-miR-603 hsa-miR-619-5p hsa-miR-520d-3p hsa-miR-7111-3p hsa-miR-205-3p hsa-miR-520h hsa-miR-5089-5p hsa-miR-181b-5p hsa-miR-1277-5p hsa-miR-590-3p hsa-miR-7-1-3p
hsa-miR-454-3p hsa-miR-499a-3p hsa-let-7f-5p hsa-let-7e-5p hsa-miR-4293 hsa-miR-6875-3p hsa-miR-192-5p hsa-miR-5692b hsa-let-7d-5p hsa-miR-186-3p hsa-miR-302a-3p hsa-miR-4647 hsa-miR-3924 hsa-miR-22-3p hsa-let-7a-5p hsa-miR-6881-3p hsa-miR-329-3p hsa-miR-23a-3p hsa-miR-181c-5p hsa-miR-6807-5p hsa-miR-484 hsa-miR-301b-3p hsa-miR-6501-5p hsa-miR-526b-3p hsa-let-7g-5p
hsa-miR-3652 hsa-miR-6514-3p hsa-miR-30a-5p hsa-miR-26a-5p hsa-miR-6832-5p hsa-miR-6833-3p hsa-miR-93-5p hsa-miR-6856-3p hsa-miR-1306-3p hsa-miR-6504-3p hsa-miR-6873-3p hsa-miR-4423-5p hsa-miR-4757-5p hsa-miR-98-5p hsa-miR-4701-5p hsa-miR-6512-3p hsa-miR-942-5p hsa-miR-15b-5p hsa-miR-4448 hsa-miR-6506-5p hsa-miR-4438 hsa-miR-146a-5p hsa-miR-100-3p hsa-miR-223-5p hsa-miR-4731-5p
hsa-miR-17-5p hsa-miR-4796-5p hsa-miR-4662b hsa-miR-214-3p hsa-miR-6772-3p hsa-miR-7151-3p hsa-miR-1-3p hsa-miR-466 hsa-miR-27b-3p hsa-miR-140-3p hsa-miR-1301-3p hsa-miR-3666 hsa-miR-744-3p hsa-miR-4524b-3p hsa-miR-1294 hsa-miR-4495 hsa-miR-3941 hsa-miR-26a-1-3p hsa-miR-215-5p hsa-miR-520b-3p hsa-miR-6853-5p hsa-miR-124-3p hsa-miR-6878-3p hsa-miR-520e-3p hsa-miR-150-5p
hsa-miR-190a-3p hsa-miR-301a-3p hsa-miR-512-3p hsa-miR-5688 hsa-miR-212-5p hsa-miR-654-3p hsa-miR-499b-3p hsa-miR-196a-5p hsa-miR-4430 hsa-miR-26b-5p hsa-let-7g-3p hsa-miR-195-5p hsa-let-7b-5p hsa-miR-3187-3p hsa-miR-27a-3p hsa-miR-6894-3p hsa-miR-5581-5p hsa-miR-5589-5p hsa-miR-373-3p hsa-miR-6849-3p hsa-miR-6720-5p hsa-miR-4268 hsa-miR-6508-3p hsa-miR-106a-5p hsa-miR-511-3p
hsa-miR-495-3p hsa-miR-335-5p hsa-miR-4775 hsa-miR-486-3p hsa-miR-302b-3p hsa-miR-369-3p hsa-miR-4316 hsa-miR-520a-3p hsa-miR-367-5p hsa-miR-640 hsa-miR-1304-3p hsa-miR-181d-5p hsa-miR-1305 hsa-miR-4297 hsa-miR-6760-3p hsa-miR-221-3p hsa-let-7c-5p hsa-miR-4295

microRNA set: neutrophil activation (GO:0042119)
